Organism: Homo sapiens
Source: Harmonizome dataset Pathway Commons Protein-Protein Interactions
Set type: interacting protein
Association: protein-protein associations from low-throughput or high-throughput protein-protein interaction data
Measurement: association by data aggregation

Genes (8):
- TRAF2 (TNF receptor associated factor 2)
- TRAF4 (TNF receptor associated factor 4)
- TRAF5 (TNF receptor associated factor 5)
- TRAF3 (TNF receptor associated factor 3)
- TNFSF4 (TNF superfamily member 4)
- SIVA1 (SIVA1 apoptosis inducing factor)
- TRAF1 (TNF receptor associated factor 1)
- TNFRSF9 (TNF receptor superfamily member 9)

Gene set: TNFRSF4
tumor necrosis factor receptor superfamily, member 4. The protein encoded by this gene is a member of the TNF-receptor superfamily. This receptor has been shown to activate NF-kappaB through its interaction with adaptor proteins TRAF2 and TRAF5. Knockout studies in mice suggested that this receptor promotes the expression of apoptosis inhibitors BCL2 and BCL2lL1/BCL2-XL, and thus suppresses apoptosis. The knockout studies also suggested the roles of this receptor in CD4+ T cell response, as well as in T cell-dependent B cell proliferation and differentiation. [provided by RefSeq, Jul 2008] (NCBI Entrez Gene Database, 7293)
Link: http://www.ncbi.nlm.nih.gov/gene/7293
